Compound: QUINAGOLIDE
Species: Homo sapiens
Database: Probes & Drugs

Targets (28):
- DRD3 (dopamine receptor D3): biochemical pActivity 8.55
- OPRK1 (opioid receptor kappa 1): biochemical pActivity 5.77
- DRD2 (dopamine receptor D2): agonist; biochemical pActivity 7.82; drug target
- NR1I2 (nuclear receptor subfamily 1 group I member 2): biochemical pActivity 5.36
- ADRA2C (adrenoceptor alpha 2C): biochemical pActivity 5.25
- ADRA2B (adrenoceptor alpha 2B): biochemical pActivity 5.25
- HTR1D (5-hydroxytryptamine receptor 1D): biochemical pActivity 5.34
- ADRA1D (adrenoceptor alpha 1D): biochemical pActivity 5.11
- HTR1A (5-hydroxytryptamine receptor 1A): biochemical pActivity 5.34
- HTR3A (5-hydroxytryptamine receptor 3A): biochemical pActivity 5.34
- HTR1F (5-hydroxytryptamine receptor 1F): biochemical pActivity 5.34
- ADRA1A (adrenoceptor alpha 1A): biochemical pActivity 5.11
- HTR1B (5-hydroxytryptamine receptor 1B): biochemical pActivity 5.34
- HTR4 (5-hydroxytryptamine receptor 4): biochemical pActivity 5.34
- DRD1 (dopamine receptor D1): biochemical pActivity 7.22
- ADRA2A (adrenoceptor alpha 2A): biochemical pActivity 5.25
- ADRA1B (adrenoceptor alpha 1B): biochemical pActivity 5.11
- HTR6 (5-hydroxytryptamine receptor 6): biochemical pActivity 5.34
- KCNH2 (potassium voltage-gated channel subfamily H member 2): biochemical pActivity 5.19
- HTR2B (5-hydroxytryptamine receptor 2B): biochemical pActivity 5.34
- HTR2C (5-hydroxytryptamine receptor 2C): biochemical pActivity 5.34
- HRH1 (histamine receptor H1): biochemical pActivity 5.55
- HTR5BP (5-hydroxytryptamine receptor 5B, pseudogene): biochemical pActivity 5.34
- HTR3B (5-hydroxytryptamine receptor 3B): biochemical pActivity 5.34
- HTR7 (5-hydroxytryptamine receptor 7): biochemical pActivity 5.34
- HTR2A (5-hydroxytryptamine receptor 2A): biochemical pActivity 5.34
- SLC6A2 (solute carrier family 6 member 2): biochemical pActivity 4.68
- HTR5A (5-hydroxytryptamine receptor 5A): biochemical pActivity 5.34
